Gene set: cellular response to glucagon stimulus
Species: Homo sapiens
Database: Harmonizome dataset GO Biological Process Annotations 2015
Description: Any process that results in a change in state or activity of a cell (in terms of movement, secretion, enzyme production, gene expression, etc.) as a result of a glucagon stimulus. (Gene Ontology, GO_0071377)
Link: http://amigo.geneontology.org/amigo/term/GO:0071377
Set type: biological process

Genes (37):
- ADCY1 (adenylate cyclase 1)
- ADCY2 (adenylate cyclase 2)
- ADCY3 (adenylate cyclase 3)
- ADCY4 (adenylate cyclase 4)
- ADCY5 (adenylate cyclase 5)
- ADCY6 (adenylate cyclase 6)
- ADCY7 (adenylate cyclase 7)
- ADCY8 (adenylate cyclase 8)
- ADCY9 (adenylate cyclase 9)
- ARG1 (arginase 1)
- ASS1 (argininosuccinate synthase 1)
- CPS1 (carbamoyl-phosphate synthase 1)
- GCG (glucagon)
- GCGR (glucagon receptor)
- GLP1R (glucagon like peptide 1 receptor)
- GLP2R (glucagon like peptide 2 receptor)
- GNB1 (G protein subunit beta 1)
- GNB2 (G protein subunit beta 2)
- GNB3 (G protein subunit beta 3)
- GNB4 (G protein subunit beta 4)
- GNG10 (G protein subunit gamma 10)
- GNG11 (G protein subunit gamma 11)
- GNG12 (G protein subunit gamma 12)
- GNG13 (G protein subunit gamma 13)
- GNG2 (G protein subunit gamma 2)
- GNG3 (G protein subunit gamma 3)
- GNG4 (G protein subunit gamma 4)
- GNG5 (G protein subunit gamma 5)
- GNG7 (G protein subunit gamma 7)
- GNG8 (G protein subunit gamma 8)
- PRKACA (protein kinase cAMP-activated catalytic subunit alpha)
- PRKACB (protein kinase cAMP-activated catalytic subunit beta)
- PRKACG (protein kinase cAMP-activated catalytic subunit gamma)
- PRKAR1A (protein kinase cAMP-dependent type I regulatory subunit alpha)
- PRKAR1B (protein kinase cAMP-dependent type I regulatory subunit beta)
- PRKAR2A (protein kinase cAMP-dependent type II regulatory subunit alpha)
- PRKAR2B (protein kinase cAMP-dependent type II regulatory subunit beta)
